Organism: Caenorhabditis elegans
Source: WormEnrichr library GO Biological Process AutoRIF
Set type: genes linked to the term through PubMed papers that mention both

Genes (107):
eff-1 gpa-12 avr-14 rgef-1 ari-1.1 pha-2 daf-3 dyn-1 tph-1 nfi-1 unc-54 gei-17 goa-1 pha-1 elt-2 nep-1 ser-4 daf-7 let-2 bra-2 elt-7 wrt-5 unc-95 trxr-2 F46C5.9
flp-5 cfz-2 ceh-19 flp-2 dbl-1 lev-11 lin-35 tpa-1 flp-21 ceh-22 pos-1 eat-5 unc-37 myo-2 pha-4 unc-26 bra-1 nfyb-1 eat-6 myo-3 sup-37 inx-6 smo-1 egl-30 mex-5
ges-1 atp-2 sup-35 src-2 mex-1 glc-1 gpn-1 egl-17 flp-8 pie-1 src-1 bus-8 egl-10 peb-1 skn-1 ubc-18 unc-49 mex-6 cuc-1 C25G6.3 unc-64 avr-15 unc-52 pxn-2 myo-1
csk-1 trxr-1 ceh-28 eat-16 ubc-9 zag-1 unc-45 gpb-2 pxn-1 nfya-1 mom-5 ser-7 nfyc-1 nuo-1 cua-1 nhr-40 daf-12 cam-1 tbx-37 egl-5 tbx-2 ser-1 slo-1 cha-1 cdh-3
unc-15 emb-9 egl-19 tbx-38 daf-5 unc-38 gpb-1

Gene set: pharyngeal muscle development (GO:0043282)
